# farnesol dehydrogenase activity

Organism: Homo sapiens
Source: Gene Ontology annotations
Aspect: molecular function
Evidence codes: EXP inferred from experiment; IEA electronic annotation

Catalysis of the reaction: 2-trans,6-trans-farnesol + NADP+ = 2-trans,6-trans-farnesal + H+ + NADPH.

Genes annotated directly (1):
- AKR1B15 (aldo-keto reductase family 1 member B15): enables, EXP PMID:26222439; IEA

Identifier: GO:0047886
Parent terms: is a oxidoreductase activity, acting on the CH-OH group of donors, NAD or NADP as acceptor
